A704
Homo sapiens, Harmonizome dataset CCLE Cell Line Gene CNV Profiles

Human kidney adenocarcinoma cell line, established from a 78 years old male. (BRENDA Tissue and Enzyme Source Ontology, BTO_0004583)

Set type: cell line
Association: gene-cell line associations by copy number variation of gene across cell lines
Measurement: copy number variation by microarray

High copy number (853):
MGAT5 CTAGE6 LOC154761 EPHA1-AS1 CCDC88A TCAF1 NAIP CTAGE15 TCAF2 GUSBP9 XKR6 MGAT4C AGMO SCAPER OR2G6 NOTCH2NLA SEMA4G SFXN3 TWNK LZTS2 MRPL43 PDZD7 MIR608 KAZALD1 TLX1
TLX1NB SLF2 MAGI2 PAX2 TMPRSS11E LBX1-AS1 LBX1 CTSO KLRC3 KCND2 SLC13A1 ALDH18A1 TCTN3 DRAM1 SORBS1 KLRK1 KLRC4-KLRK1 C1QTNF8 TPSB2 TPSAB1 GNPTG TSR3 BAIAP3 UBE2I TPSD1
SSTR5-AS1 SSTR5 TPSG1 LMF1 SOX8 CACNA1H WASHC3 NUP37 IGF1 PMCH PARPBP C12orf42 STAB2 CRAMP1 UNKL SLC41A2 TCP11L2 CKAP4 NUAK1 ALDH1L2 LINC00485 ASCL1 UTP20 SPIC ARL1
MYBPC1 SYCP3 CHPT1 POLR3B AFG2A HAGHL CIAO3 CCDC78 ANTKMT METRN PRR25 GNG13 MIR662 CHTF18 GNPTAB RPUSD1 SLC5A8 SLC17A8 MIR3177 GAS2L3 ANO4 JPT2 NR1H4 TMEM204 UQCC4
FAM186B MCRS1 KCNH3 PRPF40B MIR135A2 MIR4303 MIR1251 LOC100335030 MIR3922 TMEM263 MTERF2 PAH WASHC4 ASCL4 PRDM4 PWP1 FAM234A ARHGDIG RGS11 ACTR6 GOLGA2P5 MIR1827 PRSS27 FBXL16 MTRNR2L4
ZSCAN32 OR2C1 ZNF174 NAA60 ZNF597 C16orf90 MSLN ISCU FICD SART3 CMKLR1 WSCD2 MPG SNORD60 RAB26 DEPDC4 MIR4516 MIR3180-5 SCYL2 BCDIN3D-AS1 BCDIN3D NCKAP5L IFT140 CLCN7 CCDC154
NT5DC3 TUBA1C TUBA1A TUBA1B DHH LMBR1L NEDD1 MIR1225 TMBIM6 PKD1 DNAJC22 C1QL4 TROAP SPATS2 LOC100505978 CRY1 USP30-AS1 DAO SVOP UNG ALKBH2 USP30 SSH1 CORO1C PHETA1
HSP90B1 MIR3652 UQCC6 TDG NLRC3 LOC728739 PDIA2 MCRIP2 METTL26 WFIKKN1 WDR90 RHBDL1 WDR24 RHOT2 JMJD8 STUB1 NHLRC4 MIR3178 MEFV TEDC2 NTN3 TBC1D24 OR1F2P ZNF200 OR1F1
ATP6V0C AMDHD2 CEMP1 TMEM186 ABCA17P CCNF PTX4 IFT38 LINC00921 ZNF263 TIGD7 ZNF75A MIR5587 LINC00235 PIGQ NME4 MIR3176 PGAP6 DECR2 LOC100134368 CAPN15 PRR35 AXIN1 MIR4497 TRPV4
TCHP GLTP GIT2 ANKRD13A C12orf76 MLST8 PMM2 TRAF7 CASKIN1 NUBP2 IGFALS SPSB3 HAGH SELPLG TMEM119 EME2 MRPS34 NME3 LOC283332 SLC9A7P1 LOC643770 MAPK8IP3 FAIM2 TELO2 TTC41P
RHEBL1 CACNB3 KMT2D PRPH LRP1B DNASE1L2 ECI1 PGP E4F1 BRICD5 SNORA78 RPS2 SNORA64 SNHG9 SNORA10 NDUFB10 RPL3L MSRB1 ZNF598 NHERF2 NTHL1 GFER SYNGR3 NPW RNF151
NOXO1 TBL3 HS3ST6 FAHD1 LINC00254 MEIOB CERS5 COX14 GPD1 LARP4 RIC8B C12orf75 RFX4 LOC100287944 SCN8A FIGNL2 SH2B3 BRAP NDUFA12 CCDC63 SLX4 PPP1CC CLLU1-AS1 CLLU1 BTG1
HVCN1 DNASE1 ASIC1 LUC7L SMARCD1 HCFC2 NFYB SRRM2 ELOB SRRM2-AS1 ZSCAN10 ZNF205-AS1 ZNF213 ZNF205 PRSS21 PRSS30P PRSS41 FLYWCH2 ZG16B PRSS33 KREMEN2 FLYWCH1 ABAT PRSS22 FOXN4
MRPL28 RAB11FIP3 FAM222A-AS1 FAM222A IFT81 RAB40C POLR3K AQP2 AQP5 AQP6 WNT10B WNT1 DDN PRKAG1 RACGAP1 NOPCHAP1 FKBP11 DRC2 RND1 RMST DDX23 ARF3 LIMA1 MIR1293 FAM186A
SLC25A3 SNORA53 MIR940 MIR4717 MIR3677 RNPS1 ABCA3 FMNL3 TSC2 DIP2B KRT19P2 MIR492 TMEM114 METTL22 APPL2 PLEKHG7 MIR4701 ADCY6 VHRT MYL2 CUX2 ATXN2 GRID2 GLT8D2 ANAPC7
TCTN1 LINC01619 SPMIP11 ABTB3 TMPRSS12 LETMD1 HIGD1C SLC11A2 CLDN6 TNFRSF12A CLDN9 HCFC1R1 EID3 ATF1 ACVRL1 MMP25 E2F7 THOC6 LOC100128770 BICDL2 IL32 PKMYT1 PAQR4 GREP1 MMAB
MVK ANKRD33 TMPO-AS1 TMPO SMIM22 ROGDI NTS MUCL1 GLYR1 UBN1 ELK3 CDK17 DAZAP2 CELA1 GALNT6 BIN2 POU6F1 SMAGP AMDHD1 CCDC59 TAMALIN SNRNP25 ATG101 ACVR1B NR4A1
ALDH2 NR2C1 FGD6 ARPC3 RAD9B PPTC7 ATP2A2 VPS29 FAM216A GPN3 SLCO4C1 TRAP1 CREBBP SLCO6A1 OR6C3 MAPKAPK5-AS1 OR6C75 ADAM1A ERP29 TMEM116 TFCP2 CSRNP2 CSRP2 ZDHHC17 RPL6
DCN KCTD10 UBE3B CORO7 PAM16 CORO7-PAM16 VASN DNAAF8 SEPTIN12 ZNF500 MRPL42 UBE2N NPRL3 GLYCAM1 DCD LACRT RHBDF1 SLC4A8 ALX1 OR8S1 LALBA LYLDT1 ANP32D ZKSCAN2 VEZT
HAL LTA4H MIR3685 MIR331 KRT80 GARIN6 METTL25 UBALD1 C16orf96 ADCY9 CCNT1 MIR5700 CEP83-DT SNORA2B MIR1291 SNORA2A KANSL2 SNORA2C OAS3 OAS2 TMT1A OR6C65 OR6C1 BBS10 OSBPL8
DNAJA3 OR6C2 OR6C76 EEA1 LUM OAS1 RPH3A KERA GLIS2 SOCS2 SOCS2-AS1 MIR617 NUDT16L1 MGRN1 RASSF9 OR2AP1 TMT1B OR10P1 IKBIP APAF1 TESPA1 NEUROD4 PPP1R1A PDE1B NAA25
TSPAN19 KRT73 LRRIQ1 LINC02874 CDIP1 HMOX2 NMRAL1 LOC554206 AQP8 LCMT1-AS2 LCMT1 NAGPA-AS1 ACAD10 OR6C70 OR6C68 USP44 TMCC3 PLBD2 TRAFD1 OR9K2 OR6C74 OR6C6 MAPKAPK5 LHX5 SDSL
SDS ZNF641 CCER1 LINC00615 LOC100507501 TFAP4 MYO1H LIN7A ANKS3 MIR618 HBQ1 HBM HBA2 HBA1 MYF5 MYF6 NAGPA SRL TMEM198B DNAJC14 ORMDL2 SARNP GDF11 RDH5 CD63
MMP19 HECTD4 GTSF1 PLXNC1 CEP83 NCKAP1L CRADD NAV3 KRT2 SLC6A15 KRT72 H1-7 ARHGAP17 CHP2 ERN2 PLK1 UBFD1 NDUFAB1 DCTN5 PALB2 EEF2KMT ALG1 C16orf89 LOC100190986 NPIPB3
GLIPR1L2 GLIPR1L1 OR10A7 SLC7A5P2 OR6C4 SMG1P3 CFAP73 SLC8B1 DRC10 RITA1 DDX54 TPCN1 DTX1 EPYC ATP5MC2 LINC00592 MIR1252 MIRLET7I LINC01465 PHLDA1 MON2 CALCOCO1 PTPRQ PA2G4 RPL41
ZC3H10 NTN4 LOC652276 ZNF740 SEC14L5 PAWR METAP2 RBBP6 RPS26 CDK2 PMEL DGKA PYM1 RAB5B IKZF4 SUOX ESPL1 KRT74 KRT71 KRT82 AVPR1A KRT3 KRT1 KRT77 KRT4
OR10AD1 CCDC184 KRT7 TNRC6A SLC5A11 KRT75 PPFIA2 EARS2 GGA2 KRT79 KRT78 USP31 HS3ST2 KRT86 GRIN2A FLJ42627 CAPS2 ATP2B1-AS1 RASAL1 IMMP2L CACNG3 HAPSTR1 EMP2 ATF7 LOC100652999
SLC61A1 NPFF SCNN1B KRT81 PDPK1 PFDN5 MYG1 MIR193B MIR365A MIR4699 NAP1L1 HOXC8 MIR196A2 HOXC6 HOXC9 HNRNPA1 NFE2 LINC02381 HOXC13 HOXC10 HOXC13-AS HOXC12 LOC100240735 HOXC11 HOTAIR
LOC100240734 MIR3198-2 CBX5 SMUG1 PPL MIR148B GPR84 ITGA7 BLOC1S1-RDH5 BLOC1S1 CSAD ITGB7 KRT76 ACSS3 OTOGL KRT6B KRT5 KRT6A COG7 RLIG1 ASB8 GTF3C1 ZC3H11D PFKM TXNRD1
SCNN1G PTPN11 POC1B-GALNT4 GALNT4 TMTC3 CEP290 ATP2B1 CNPY2 IL21R-AS1 KCNC2 IL4R KRT8 CHST11 MIR4718 KRT18 KITLG TEKT5 RARG AAAS HOXC5 FLJ12825 HOXC4 MIR615 PARN XYLT1
COPZ1 ZNF385A ITGA5 MRTFB ATXN7L3B RXYLT1 KRT6C KRT84 PPM1H KICS2 SLC39A5 IGFBP6 PPP1R12A KRR1 GLIPR1 SHISA9 FLJ21408 IL23A PAN2 STAT2 APOF HS3ST4 IL21R CCDC38 ATF7IP2
LOC643339 ZP2 LDAF1 ERCC4 SP7 NUBP1 TVP23A TARBP2 PRR13 AMHR2 PCBP2 MAP3K12 MYL6B MYL6 ESYT1 TSLP MIP SPRYD4 TIMELESS NUDT4 LOC100507377 RBMS2 LOC728084 ANKRD52 BAZ2A
SNORD59A SNORD59B ATP5F1B LYRM1 ANKS4B ABCA15P CRYM SMARCC2 BFAR MKRN9P PLA2G10 SYT1 KRT83 STARD4 BLTP3B SOAT2 KDM8 COQ10A CS NSMCE1 TNFRSF17 RSL1D1 GSPT1 SP1 THUMPD1
DEXI CIITA CPPED1 KCTD5 SLC25A46 GLS2 LINC01023 PTGES3 TNP2 PRM1 PRM3 PRM2 DNAH3 GSG1L FER LOC283335 SDR9C7 SENP1 NABP2 PRKCB IGSF6 METTL9 RDH16 LITAF NACA
HSD17B6 SOCS1 USP7

Low copy number (1428):
CRIPTO FOXN3 NPTXR KRTAP10-7 PSMD13 LRRK1 CLTCL1 RAP1GAP XPC BRD3 LINC00698 MORC1 FCN3 C9orf50 COL5A1 PLEKHH1 UBR4 POLR1E ST8SIA5 ANG ITIH3 CRYAA CLCN5 BMP7 ERC2
ZNF157 OXTR SIGLEC1 SH2D7 POLA1 IMMT LAPTM5 LOC401557 MAP3K6 RAET1L SMPDL3B ZDHHC19 NARF RNASE4 STXBP6 SLC9A7 ABO TMEM43 RHCE PRRC2A FBLN2 HSPB7 CLCNKA LINC03042 SIPA1
MIR4489 RELA MIR4690 SLC25A21 STK35 SMG1P2 LOC606724 SLX1A-SULT1A3 SLX1A SLX1B LOC388242 BOLA2 LOC613038 SULT1A4 SULT1A3 BOLA2B SLX1B-SULT1A4 TAOK2 LBH BDKRB1 SNRPF STARD4-AS1 GRIN3A MAMLD1 LINC00642
MIR223 SLC51A BCR ADAMTSL2 SPDYC SAMD12 NEGR1-IT1 PAMR1 MAP3K11 PCNX3 CIPC IRF2BPL ADCK1 TGM3 IL2RA LIG1 LINC00930 TRAK1 PLA2G4E SYTL5 VIPR1 TSPEAR ENTREP2 ARK2C CDH4
PTPRG PDE9A AIG1 LYRM4 TAF1C IPCEF1 AKAP13 NCALD SUCLG2 LRIG1 SRGAP3 LRRC74A VASH1 LMO1 PLCG2 PPARG SLC28A1 PKD1L2 TGFBR3 ANXA11 TBC1D1 SLC25A1 ACACB NEGR1 HCG22
ZDHHC22 ANGEL1 MKRN2OS HDAC11 TSEN2 MKRN2 EIF3B TRPM8 RPL32 SNORA7A TMEM40 LOC100506388 AADAC GABBR2 SLC9A9 ARID5B E2F3 VSIG4 TGFBR2 ESRRB SH3BP4 TMEM63C VTI1B ARG2 RDH11
PIGH REG1A PCSK6 NUP210 EIF2AK4 LOC653486 ACOT6 ZNF410 ENTPD5 PNMA1 PTGR2 TTC7B DNAL1 ACOT4 CACNA2D3 PNMA5 PLEKHA6 MIR4709 NPC2 ISCA2 FCF1 PROX2 AREL1 RPS6KL1 YLPM1
DLST FOS ACOT2 PGF LINC01220 NEK9 TMED10 JDP2 ZC2HC1C EIF2B2 MLH3 ACYP1 BBOF1 ALDH6A1 CEP72 ADAM20 PSEN1 NUMB RIOX1 ADAM20P1 MAP3K9 GPATCH2L CAND2 SLIRP SLIRP-OT1
ALKBH1 SPTLC2 SNW1 MIR4505 NOXRED1 MIR1260A NGB MED6 MIR4722 LINC00673 NIBAN1 LIPK RDH12 RBFOX3 VRTN SYNDIG1L ABCD4 VSX2 DCAF4 RBM25 SUSD6 LOC100289511 SRSF5 SLC10A1 ERH
SLC39A9 CCDC177 ADAM21 PLEKHD1 EXD2 HPGDS ZNF7 ZFP36L1 LOC145474 PTPN21 TGFB3 SPATA7 VIPAS39 AHSA1 LSM3 ZC3H14 GSTZ1 POMT2 TMED8 SAMD15 TMEM253 OR5AU1 LINC00641 LRR1 PHACTR3
RPS29 RPL36AL MGAT2 DNAAF2 MIR4707 RBM23 C14orf93 HAUS4 PRMT5 AJUBA LINC01599 VCPKMT NEMF ARF6 KLHDC2 RPGRIP1 RAB2B TOX4 METTL3 SNORD8 CTU2 SUPT16H SNORD9 OR10G3 SALL2
POLE2 KLHDC1 MIR548AJ2 ADAD2 COQ6 FAM161B SLC7A7 CHCHD4 ZFYVE26 MMP14 ERG28 PSMB5 CDH24 CEBPE PSMB11 GABRR2 MRPL52 OXA1L FLVCR2 BCL2L2 PPP1R3E HOMEZ PABPN1 BCL2L2-PABPN1 MIR208A
MYH7 MIR208B SLC22A17 IL25 CMTM5 EFS MYH6 GOLGA5 NGDN OR2L13 ZFYVE1 GPR68 CYFIP1 ANKRD9 COX8C MIR4309 LYSET MOAP1 GON7 ADAM21P1 COX16 SYNJ2BP UBR7 CHGA ITPK1-AS1
CCHCR1 ALS2CL LINC00605 PRSS50 TNFAIP2 LOC100132146 PRSS46P LINC01558 SNORD56B TC2N CATSPERB LRP5L IFT43 ISM2 TTC8 COMMD5 ADARB2 SLC7A8 MOK ZNF839 CINP PPP2R5C TTC9 ZNF219 RNASE7
RNASE8 ARHGEF40 SLC39A2 LINC01588 TPPP2 NDRG2 NDUFB1 REM2 CPSF2 ATXN3 BTBD7 ENTR1 PMPCA C9orf163 INPP5E SEC16A KIR2DL4 HNRNPC DAD1 PNMA3 LINC00239 FGD5P1 ACIN1 PCNX1 LCN1
OBP2A C14orf180 TMEM179 LINC01502 PAEP LCN9 SOHLH1 TMEM250 PPP4R3A CFL2 MTARC2 EAPP L2HGDH SLC8A1 TMX1 LINC00640 DGLUCY SNORA11B PAX5 FERMT2 SYNJ2BP-COX16 TMIE UBAC1 EXOC3L4 CFAP418-AS1
IGBP1P1 CYP2E1 H19 MIR675 MRPL23-AS1 SPTSSA MBIP RNASE2 MIR1247 DIO3 DIO3OS WDR20 HSP90AA1 DCAF5 CDH13 PTCSC3 RNASE1 RNASE6 TECPR2 METTL17 EDDM3B IFI27L2 SOS2 PPP4R4 SERPINA10
TRIP11 IFI27 IFI27L1 PPP2R3C NRXN1 PSMA6 INSM2 TLR8-AS1 TLR8 LINC00620 MIR4710 WNT7A VESTAR INF2 ADSS1 ZBTB42 AKT1 SIVA1 TPRXL NFKBIA AP1G2 SERPINA4 SERPINA5 SERPINA13P SERPINA12
SERPINA9 SERPINA11 SYNE3 ZFHX2 THTPA JPH4 FAM181A FAM181A-AS1 CCDC197 GLRX5 SCARNA13 SNHG10 TCL6 TCL1B TCL1A GLT6D1 SERPINA1 DHRS2 DDX24 OTUB2 EDDM3A LGMN DICER1 MIR3173 PAPLN
DMAC2L CDKL1 ABHD12B PTGDR PTGER2 CBY3 FRMD6-AS1 RAF1 GNPNAT1 TXNDC16 C8G LCNL1 CLIC3 PTGDS LCN12 PAXX DPP7 LCN8 LCN15 DIPK1B SNHG7 LOC100128593 LCN6 SNORA17A SNORA17B
LCN10 KCNT1 CAMSAP1 CCDC183 CCDC183-AS1 TMEM141 DHRS4-AS1 BATF SNX6 BRMS1L NKX2-8 NKX2-1 SFTA3 AMN RCOR1 BMP4 MIR5580 PIEZO1 LRP10 CHD8 IL1RN CEP170B PLD4 AHNAK2 SERPINA3
OR10G2 RNASE3 SERPINA6 OR4E2 CRIP1 CRIP2 TEDC1 EIPR1 DLK1 C14orf119 SNORD113-1 MEG8 SNORD113-2 SNORD114-1 SNORD114-6 SNORD114-5 SNORD114-4 MIR337 MIR136 MIR665 MIR493 MIR2392 MIR433 MIR432 MIR431
SNORD113-9 SNORD113-4 SNORD113-5 SNORD113-6 SNORD113-7 RTL1 MIR127 SNORD114-3 SNORD114-2 MTA1 GPR132 TMEM121 TEX22 CDCA4 AGPAT2 EGFL7 MIR126 MIR4674 KALRN GLIS1 ZMYND19 FAM177A1 MAP4K5 PYGL TRIM9
RTRAF BTBD6 PACS2 NID2 ERO1A ABHD4 SLC8A3 FBXW5 GALNT16 AJM1 EDF1 MAMDC4 RABL6 MIR4479 PHPT1 MIR4292 LRRC26 MIR3621 GRIN1 TRAF2 ENTPD2 MAN1B1-DT LINC02908 FUT7 UAP1L1
NPDC1 ABCA2 MAN1B1 SAPCD2 DPH7 SLC24A4 KIAA0586 MACROD2 DACT1 TIMM9 TOMM20L PSMA3 L3HYPDH GPR135 SLC25A47 DHRS7 EML1 MATN1-AS1 HDAC4 SLC25A29 MIR345 PPP1R26-AS1 CTSG GZMH GZMB
SV2C PAX9 CMA1 LOC642423 RALGAPA1 CBLN3 NFATC4 RBM19 ANAPC2 RNF208 TMEM203 NDOR1 CIMIP2A RNF224 SLC34A3 CYSRT1 STPG3-AS1 TUBB4B TPRN SSNA1 STPG3 CNIH1 NRARP NELFB CGRRF1
GMFB CDKN3 EML5 PRORP RPS6KA5 MIR379 SNORD114-31 SNORD114-30 MIR411 MIR380 SNORD114-27 SNORD114-28 SNORD114-29 MIR299 SNORD114-14 SNORD114-8 SNORD114-9 SNORD114-7 SNORD114-19 SNORD114-18 SNORD114-13 SNORD114-12 SNORD114-11 SNORD114-10 SNORD114-17
SNORD114-16 SNORD114-15 FARP1 MIR5090 MIR4467 ALKBH4 LRWD1 POLR2J PIP4P1 APEX1 KLHL33 OSGEP RNASE10 PNP CLBA1 BEGAIN OR4K17 OR11H4 OR4N5 SNORD126 TTC5 RPPH1 CCNB1IP1 OR11H6 TEP1
RNASE12 MIR602 DHRS4L1 OR11G2 EHMT1 OR4K13 LTBP2 NUDT14 MIR770 MEG3 JAG2 GSC MIR548Y RIPK3 RPL10L ARRDC1-AS1 ARRDC1 ATL1 BRF1 PRIMA1 GNG2 GALNT15 HHIPL1 NACC2 MRPL41
CDC42BPB SIX1 RNASE2CP ARID4A ACTR10 WARS1 CCDC175 JKAMP EVL DEGS2 SIX6 C14orf39 MATN1 PPP1R26 YY1 OR6S1 DDHD1 KHNYN SDR39U1 CCDC198 NAA30 AP5M1 NYNRIN MIR563 ENTPD8
NSMF NOXA1 LINC00520 TBPL2 SEC23A WDHD1 GEMIN2 SOCS4 MAPK1IP1L SNORD127 DLGAP5 FBXO34 LGALS3 RNASE13 MIR1185-2 MIR376A2 MIR376A1 MIR1193 MIR376C MIR376B MIR494 MIR889 MIR539 MIR495 MIR300
MIR381 MIR654 MIR543 MIR1185-1 MIR487B MIR1197 MIR323A MIR758 MIR329-2 MIR329-1 PNN SNORD114-20 SNORD114-22 SNORD114-23 SNORD114-21 SNORD114-26 SNORD114-24 SNORD114-25 PCNX4 ADAMTS17 LINC00523 RNASE9 NRL CPNE6 RNASE11
DICER1-AS1 C14orf132 UNC79 ADCY4 LTB4R CIDEB LTB4R2 SLC25A21-AS1 SAV1 FITM1 DCAF11 EMC9 PSME2 PSME1 PCK2 FGD5-AS1 MRPS25 PSMC6 STYX SMOC1 FSCB SIX4 FOXN3-AS1 TRMT5 PSMA3-AS1
MYOM3 SIPA1L1 CDC50B MIR378F PNRC2 PIERCE1 MRPS2 PPM1A IFNLR1 GALE LYPLA2 HMGCL CNR2 FUCA1 LINC00654 MIR4270 KTN1 KTN1-AS1 EXOC5 BAZ1A RPL13AP3 TRAPPC6B MIR4308 FBLN5 SRP54
METTL6 SH3BP5-AS1 MIR409 MIR485 MIR154 MIR134 MIR410 MIR668 MIR369 MIR541 MIR412 MIR496 MIR382 MIR323B MIR656 MIR655 MIR487A MIR377 COL6A4P1 CAPN7 NIPAL3 SETD3 GRHL3 SRRM1 RPH3AL
ANKRD28 PPP2R2C MIA2 LOC100288846 TMEM260 WDR25 CARMIL3 CLEC14A SSTR1 LDLRAD2 NOP9 WNT4 OTX2 NIN NR2C2 RNF31 CHMP4A NEDD8 NEDD8-MDP1 REC8 TM9SF1 IPO4 GMPR2 TSSK4 MDP1
TINF2 IRF9 UPK3B ARHGAP5-AS1 GPR137C PNPLA7 IL22RA1 SLC38A6 DNLZ CARD9 SRSF10 HNRNPR ZNF436-AS1 ZNF436 CYP46A1 MIR4420 KCNK10 MIR4503 RPL11 LOC284632 ELOA ELOA-AS1 ID3 PITHD1 ASAP3
FRMD6-AS2 COLQ HACL1 ATG14 DYNC1H1 SAMD4A GCH1 LINC00339 EAF1 FKBP3 RCAN3AS RCAN3 STPG1 CDC42 ADAMTSL3 SGPP1 WDR89 MIR4669 PARP2 MEG9 DORIP1 GPR33 KLHL28 G2E3 ARMH4
RNU6ATAC GSKIP RABGGTA ATG2B TGM1 DHRS1 RBSN FGD5 ITPK1 MNAT1 TEX46 DKFZP434A062 GPSM1 PAPOLA AK7 HTR1D RUNX3 RAD18 LINC03033 LINC02907 FCN2 FCN1 MIR3689D2 MIR3689D1 MIR3689C
MIR3689B MIR3689A MIR3689F MIR3689E E2F2 BTD CCDC174 SH3BP5 MIR624 MIR4673 LOC100506071 GRIP2 TAMM41 PRPF39 FBXO33 SNAPC4 STRN3 DTD2 FOXN3-AS2 EIF2S1 PLEK2 OR4L1 RXRA KCNQ1 LINC00648
BDKRB2 EGLN3 C1QA EPHA8 MIR4684 ZBTB40 FAM27C MIR885 FOXA1 MIS18BP1 PELI2 TEX21P CLIC4 DPF3 TCEA3 MIR5586 DHRS4 FANCM CELA3B FAM194C PPP2R5E CCDC85C CCNK COCH TDP1
DUBR TBP PDCD2 PSMB1 ATP6V1D SCFD1 AP4S1 HEATR5A HECTD1 BRK1 FANCD2OS LOC401052 CIDECP1 EMC3 FANCD2 BRPF1 OGG1 CAMK1 TADA3 ARPC4 CPNE9 CIDEC PRRT3-AS1 CRELD1 JAGN1
PRRT3 IL17RE TUNAR VHL TSLIG1 WDR5 RBBP4 C1QC MIR4253 USP48 TOGARAM1 LINC01550 NBL1 ZBTB8B LINC01551 FOXG1 GHRLOS GHRL LINC00852 SEL1L ARHGAP5 HIF1A-AS2 MIR3115 KDM1A LOC646762
LOC154449 MIR4644 DLL1 EMC1 FAM120B CHURC1 GPX2 RAB15 MIR4706 FNTB LOC100506321 CHURC1-FNTB AKAP5 ZBTB25 MRTO4 LOC100506730 ZBTB1 HSPA2 PPP1R36 CALM1 MTHFD1 FAM43B PLA2G2D CAMK2N1 MUL1
RNF186 LINC01141 PLA2G2E OTUD3 PLA2G2C PLA2G2F UBXN10 VWA5B1 LHX3 ACTN1 FAM229A TSSK3 BSDC1 SERTAD4BP ASB2 NCMAP PSMC1 TRAF3 RHOJ LHFPL4 RPUSD3 IL17RC MTMR14 CLMN RTN1
MAX OLFM1 PRKD1 MICOS10 MICOS10-NBL1 ZBTB8A SEC13 FRMD6 TINAGL1 LINC00606 AKR7A2 SLC66A1 MIR4708 MIR4307 AKR7A3 FUT8-AS1 HTR6 HP1BP3 SH2D5 CDA KIF17 FAM27B PINK1 PLA2G2A HRH1
SLC6A1-AS1 BAG1 SPINK4 GPHB5 LINC01226 FAM167B AQP7 NFX1 HDAC1 MARCKSL1 CHMP5 OTX2-AS1 CCDC88C PEF1 TOR4A NRDE2 QSOX2 GRHPR FABP3 PTGER4P2-CDK2AP2P2 ARPC4-TTLL3 TTLL3 SHROOM2 EBLN3P DNAJA1
MDS2 CIB2 TATDN2 HCRTR1 DCDC2B CCDC28B EIF3I IQCC TMEM234 MTMR9LP DIO2 CCDC196 AKR7L SMU1 PLEKHG3 CCDC107 SIT1 RMRP ARHGEF39 TESK1 MIR4667 CD72 CIMIP2B LINC02914 DDOST
CREB3 TLN1 TPM2 CA9 MSMP GBA2 NPR2 RGP1 SPAG8 FAM221B HINT2 HRCT1 SPAAR OR13J1 TMEM8B OR2S2 VRK1 LCK SERINC2 AQP7P1 MIPOL1 SYT16 SNAPC1 MIDEAS LINC01148
ZCCHC17 SNRNP40 SPACA5B SPACA5 ESR2 DCAF12 LIN52 TTLL5 THUMPD3-AS1 SETD5 AQP3 NKAIN1 ATP8B5P SPTB MIR4254 TMEM39B PTP4A2 GARIN2 TXLNA COL16A1 TMEM229B B4GALT1 SUGT1P1 ANKRD18B SYNE2
SLC35F4 LOC100506801 PLA2G5 ANXA2P2 PTENP1 SLC6A1 PRSS3 FBXO40 HISLA LINC00639 SLC6A6 LRFN5 ZBTB5 KHDRBS1 UBAP1 DAAM1 MYORG SPMIP6 NUDT2 THUMPD3 LINC01341 SPATA31F2P DNAJB5 FANCG ATOSB
VCP STOML2 PIGO SPATA31G1 C1QB SPOCD1 EPHB2 SPATA31F1 CCL21 CCL19 CCL27 IL11RA C9orf78 KPNA6 SP140L CNTFR-AS1 KCNK13 PHF24 PALS1 LINC00645 KIR3DL1 ADGRB2 LUZP1 MIR548AC STON2
ALPL SNORA79 EIF4G3 NOL6 TMCO4 SNORD121A GPR65 CAPZB ENHO KIF24 DNAI1 TMEM178B FAM219A CCIN NOVA1 RPP25L UNC13B GNE GALT SIGMAR1 NTMT1 ASB6 TOR1A TOR1B PTGES
LOC100129345 GTF2A1 APTX RECK FOXD4L5 EFCAB11 SYTL1 LOC644961 TMEM222 RNF38 CLTA FLRT2 ATP2B2 ZNF804B TSHR GPR107 HSPG2 RUSC2 SLC6A11 UBE2R2 DCTN3 ARID3C NCS1 HIF1A SNORD103C
MIR3692 VGLL4 NBPF3 SDC3 WDTC1 PUM1 MELK CYP4F12 IQSEC1 PRRX2 LOC642236 ST3GAL1 SLC9A1 ADAT2 PEX3 FUCA2 HYMAI SF3B5 SNORD103B SNORD103A TMEM215 MIR4466 PRKCH LOC646471 MTFR1L
SELENON PAQR7 AUNIP MECR MIR4540 MIR4475 NUBPL CNTFR ETV6 HGC6.3 TAF1L LOC285740 LTV1 ANKRD20A1 FAM163B USP20 UBAP2 TMEM242 AFDN-DT LDLRAP1 ZCCHC7 TRNP1 TENT5B FAM74A3 SPATA31A3
GTF3C4 AFDN FUT8 TTF1 MIR3917 STMN1 SLC30A2 TRIM63 GLIPR2 TMEM200B SERAC1 TRMT61A CKB METRNL BAG5 COA8 PDIK1L FAM110D ZNF593 EIF5 SNORA28 CNKSR1 CATSPER4 SH3BGRL3 CEP85
GTF2H5 STX11 ZC2HC1B
